Organism: Homo sapiens
Source: miEAA, MNDR precursor

microRNAs (419):
hsa-let-7b, hsa-let-7c, hsa-let-7d, hsa-let-7e, hsa-let-7g, hsa-let-7i, hsa-mir-100, hsa-mir-106a, hsa-mir-106b, hsa-mir-107, hsa-mir-10a, hsa-mir-10b, hsa-mir-1179, hsa-mir-1180, hsa-mir-1181, hsa-mir-1183, hsa-mir-1202, hsa-mir-1207, hsa-mir-122, hsa-mir-1224, hsa-mir-1227, hsa-mir-1228, hsa-mir-1229, hsa-mir-1231, hsa-mir-1234,
hsa-mir-1236, hsa-mir-124-1, hsa-mir-124-2, hsa-mir-124-3, hsa-mir-1245a, hsa-mir-1245b, hsa-mir-1246, hsa-mir-1247, hsa-mir-1249, hsa-mir-1256, hsa-mir-1258, hsa-mir-125a, hsa-mir-126, hsa-mir-1260a, hsa-mir-1266, hsa-mir-127, hsa-mir-1271, hsa-mir-1273c, hsa-mir-1275, hsa-mir-1286, hsa-mir-1287, hsa-mir-1290, hsa-mir-1293, hsa-mir-1296, hsa-mir-1297,
hsa-mir-1299, hsa-mir-1301, hsa-mir-1303, hsa-mir-1305, hsa-mir-130a, hsa-mir-130b, hsa-mir-132, hsa-mir-1322, hsa-mir-1323, hsa-mir-133b, hsa-mir-134, hsa-mir-135b, hsa-mir-136, hsa-mir-137, hsa-mir-139, hsa-mir-140, hsa-mir-141, hsa-mir-142, hsa-mir-143, hsa-mir-144, hsa-mir-145, hsa-mir-1469, hsa-mir-146a, hsa-mir-146b, hsa-mir-1471,
hsa-mir-147a, hsa-mir-147b, hsa-mir-148a, hsa-mir-148b, hsa-mir-149, hsa-mir-150, hsa-mir-151a, hsa-mir-151b, hsa-mir-152, hsa-mir-154, hsa-mir-155, hsa-mir-15a, hsa-mir-15b, hsa-mir-17, hsa-mir-181c, hsa-mir-181d, hsa-mir-182, hsa-mir-1827, hsa-mir-183, hsa-mir-184, hsa-mir-185, hsa-mir-186, hsa-mir-187, hsa-mir-188, hsa-mir-18a,
hsa-mir-18b, hsa-mir-1909, hsa-mir-190a, hsa-mir-190b, hsa-mir-191, hsa-mir-1915, hsa-mir-192, hsa-mir-193a, hsa-mir-193b, hsa-mir-195, hsa-mir-196a-1, hsa-mir-196b, hsa-mir-197, hsa-mir-198, hsa-mir-199b, hsa-mir-19a, hsa-mir-200a, hsa-mir-200b, hsa-mir-200c, hsa-mir-202, hsa-mir-204, hsa-mir-205, hsa-mir-206, hsa-mir-208a, hsa-mir-208b,
hsa-mir-20a, hsa-mir-20b, hsa-mir-21, hsa-mir-210, hsa-mir-211, hsa-mir-2110, hsa-mir-212, hsa-mir-214, hsa-mir-215, hsa-mir-216a, hsa-mir-216b, hsa-mir-217, hsa-mir-22, hsa-mir-221, hsa-mir-222, hsa-mir-223, hsa-mir-224, hsa-mir-2355, hsa-mir-23a, hsa-mir-23b, hsa-mir-25, hsa-mir-26b, hsa-mir-27a, hsa-mir-27b, hsa-mir-28,
hsa-mir-2861, hsa-mir-296, hsa-mir-297, hsa-mir-298, hsa-mir-299, hsa-mir-29a, hsa-mir-29c, hsa-mir-300, hsa-mir-301a, hsa-mir-301b, hsa-mir-302a, hsa-mir-302b, hsa-mir-302c, hsa-mir-302d, hsa-mir-302e, hsa-mir-302f, hsa-mir-30a, hsa-mir-30b, hsa-mir-30d, hsa-mir-30e, hsa-mir-31, hsa-mir-3148, hsa-mir-3151, hsa-mir-3163, hsa-mir-3186,
hsa-mir-3196, hsa-mir-32, hsa-mir-320a, hsa-mir-320e, hsa-mir-323a, hsa-mir-323b, hsa-mir-324, hsa-mir-325, hsa-mir-326, hsa-mir-328, hsa-mir-330, hsa-mir-331, hsa-mir-335, hsa-mir-337, hsa-mir-338, hsa-mir-339, hsa-mir-33a, hsa-mir-33b, hsa-mir-340, hsa-mir-342, hsa-mir-345, hsa-mir-346, hsa-mir-34a, hsa-mir-34b, hsa-mir-34c,
hsa-mir-361, hsa-mir-362, hsa-mir-363, hsa-mir-365a, hsa-mir-365b, hsa-mir-367, hsa-mir-369, hsa-mir-370, hsa-mir-371a, hsa-mir-372, hsa-mir-373, hsa-mir-374a, hsa-mir-374b, hsa-mir-375, hsa-mir-376b, hsa-mir-376c, hsa-mir-377, hsa-mir-378a, hsa-mir-378b, hsa-mir-378c, hsa-mir-378e, hsa-mir-378f, hsa-mir-378g, hsa-mir-378h, hsa-mir-378i,
hsa-mir-379, hsa-mir-381, hsa-mir-382, hsa-mir-383, hsa-mir-384, hsa-mir-3940, hsa-mir-409, hsa-mir-410, hsa-mir-411, hsa-mir-421, hsa-mir-422a, hsa-mir-423, hsa-mir-424, hsa-mir-425, hsa-mir-4257, hsa-mir-429, hsa-mir-4306, hsa-mir-431, hsa-mir-432, hsa-mir-433, hsa-mir-448, hsa-mir-449a, hsa-mir-449b, hsa-mir-449c, hsa-mir-450b,
hsa-mir-451a, hsa-mir-451b, hsa-mir-452, hsa-mir-454, hsa-mir-455, hsa-mir-483, hsa-mir-484, hsa-mir-485, hsa-mir-487a, hsa-mir-487b, hsa-mir-488, hsa-mir-489, hsa-mir-490, hsa-mir-491, hsa-mir-492, hsa-mir-493, hsa-mir-494, hsa-mir-495, hsa-mir-497, hsa-mir-498, hsa-mir-499a, hsa-mir-499b, hsa-mir-500a, hsa-mir-500b, hsa-mir-501,
hsa-mir-502, hsa-mir-503, hsa-mir-504, hsa-mir-505, hsa-mir-506, hsa-mir-507, hsa-mir-508, hsa-mir-510, hsa-mir-511, hsa-mir-513b, hsa-mir-513c, hsa-mir-517a, hsa-mir-517c, hsa-mir-518b, hsa-mir-518c, hsa-mir-518e, hsa-mir-518f, hsa-mir-519b, hsa-mir-519c, hsa-mir-519d, hsa-mir-519e, hsa-mir-520a, hsa-mir-520b, hsa-mir-520c, hsa-mir-520d,
hsa-mir-520e, hsa-mir-520f, hsa-mir-520g, hsa-mir-520h, hsa-mir-522, hsa-mir-523, hsa-mir-524, hsa-mir-525, hsa-mir-526b, hsa-mir-527, hsa-mir-532, hsa-mir-539, hsa-mir-542, hsa-mir-544a, hsa-mir-544b, hsa-mir-545, hsa-mir-548b, hsa-mir-548c, hsa-mir-551a, hsa-mir-552, hsa-mir-557, hsa-mir-561, hsa-mir-564, hsa-mir-567, hsa-mir-569,
hsa-mir-570, hsa-mir-571, hsa-mir-572, hsa-mir-574, hsa-mir-575, hsa-mir-577, hsa-mir-582, hsa-mir-583, hsa-mir-584, hsa-mir-589, hsa-mir-590, hsa-mir-591, hsa-mir-592, hsa-mir-593, hsa-mir-595, hsa-mir-596, hsa-mir-598, hsa-mir-599, hsa-mir-600, hsa-mir-601, hsa-mir-602, hsa-mir-603, hsa-mir-605, hsa-mir-608, hsa-mir-610,
hsa-mir-611, hsa-mir-612, hsa-mir-614, hsa-mir-615, hsa-mir-616, hsa-mir-617, hsa-mir-619, hsa-mir-621, hsa-mir-622, hsa-mir-624, hsa-mir-625, hsa-mir-627, hsa-mir-628, hsa-mir-629, hsa-mir-630, hsa-mir-632, hsa-mir-633, hsa-mir-635, hsa-mir-636, hsa-mir-637, hsa-mir-638, hsa-mir-640, hsa-mir-641, hsa-mir-642a, hsa-mir-642b,
hsa-mir-646, hsa-mir-647, hsa-mir-648, hsa-mir-650, hsa-mir-652, hsa-mir-654, hsa-mir-655, hsa-mir-657, hsa-mir-658, hsa-mir-659, hsa-mir-660, hsa-mir-661, hsa-mir-662, hsa-mir-663a, hsa-mir-663b, hsa-mir-668, hsa-mir-671, hsa-mir-675, hsa-mir-708, hsa-mir-711, hsa-mir-718, hsa-mir-744, hsa-mir-758, hsa-mir-760, hsa-mir-765,
hsa-mir-766, hsa-mir-767, hsa-mir-769, hsa-mir-873, hsa-mir-874, hsa-mir-885, hsa-mir-922, hsa-mir-92b, hsa-mir-93, hsa-mir-933, hsa-mir-935, hsa-mir-938, hsa-mir-942, hsa-mir-944, hsa-mir-95, hsa-mir-96, hsa-mir-98, hsa-mir-99a, hsa-mir-99b

microRNA set: Cerebral infarction
